Organism: Mus musculus
Source: MSigDB 2026.2.Mm, Mammalian Phenotype Ontology

Members (5):
- Ap3d1 (adaptor-related protein complex 3, delta 1 subunit)
- Cds2 (CDP-diacylglycerol synthase 2)
- Chst14 (carbohydrate sulfotransferase 14)
- Dhrs3 (dehydrogenase/reductase 3)
- Dnm1l (dynamin 1-like)

Gene list: MP_ENHANCED_SENSORIMOTOR_GATING
amplification of the process by which inhibitory neural pathways filter multiple stimuli and allow attention to be focused on one stimulus; usually measured by pre-pulse inhibition (PPI)
Exact source: MP:0003889
